Organism: Rattus norvegicus
Source: Gene Ontology annotations
Aspect: cellular component
Evidence codes: IEA electronic annotation; ISO sequence orthology

Genes annotated directly (2):
- Kcnd2: part of, ISO
- Kcnip2: part of, IEA; ISO

GO term: Kv4.2-KChIP2 channel complex
A voltage-gated potassium channel complex that contains the Kv channel interacting protein KChIP2 associated with the channel via interaction with the Kv alpha subunit 4.2.
Identifier: GO:0071193
Parent terms: is a voltage-gated potassium channel complex
